Phenotype: female semi-fertile
Species: Drosophila melanogaster
Database: FlyBase phenotype annotations (phenotypic class, or the anatomical structure affected)
Description: A phenotype that is a reduction in the ability of females to produce fertilized eggs as a result of mating, but only to > 50% of wild-type.
Identifier: FBcv:0000007
Parent terms: is a semi-fertile; is a female fertile
Aspect: phenotypic class

Genes whose perturbation gives this phenotype (78):
- Acf (ATP-dependent chromatin assembly factor large subunit): Acf<1> PMID:26851213; Acf<7> PMID:26851213
- Act88F (Actin 88F): Act88F<M320> (recessive) PMID:11519734; Act88F<6> (recessive) PMID:11519734
- alo (alopecia): alo<1>
- anne (anne boleyn): anne<MB01559> PMID:28550012
- Atf3 (Activating transcription factor 3): Atf3<1>
- ball (ballchen): ball<EP863> PMID:16301329
- blot (bloated tubules): blot<01658> (germline clone) PMID:10433833; blot<M55> (germline clone) PMID:10433833
- bre (bright eye): bre<1>
- brk (brinker): brk<Δ3R> PMID:24086079; brk<CM> PMID:24086079
- Cad99C (Cadherin 99C): Cad99C<GE23478> PMID:16260500
- Clk (Clock): Clk<out> PMID:41231295
- clm (clumpy marginals): clm<1>
- Cortactin (cortactin): Cortactin<A4> PMID:14706700; Cortactin<K8> PMID:14706700; Cortactin<D4> PMID:14706700; 1 more
- costakink (costakink): costakink<1>
- CTCF (CTCF): CTCF<GE24185> PMID:30021792
- Cyp40 (Cyclophilin 40): Cyp40<KO> PMID:33176138
- der (deranged): der<1>
- dod (dodo): dod<EY03779> PMID:34525372
- dor (deep orange): dor<4>
- drd (drop dead): drd<2> PMID:17246331
- dsx (doublesex): dsx<GAL4> PMID:20454565
- en (engrailed): en<spt>
- fla (flat eye): fla<1>
- Fmr1 (Fragile X messenger ribonucleoprotein 1): Fmr1<Δ50M> (recessive) PMID:25908854; Fmr1<Δ113M> PMID:25908854; Fmr1<Δ50M> (dominant) PMID:25908854
- fuss (fussel): fuss<Df(4)CORL> PMID:22874913
- GluProRS (Glutamyl-prolyl-tRNA synthetase): GluProRS<RM.hs.Tag:MYC> PMID:9063462; GluProRS<GP.hs.Tag:MYC> PMID:9063462
- Haspin (haspin): Haspin<128> PMID:32750047
- HP1b (Heterochromatin Protein 1b): HP1b<16> PMID:30346969; HP1b<86> PMID:30346969
- Hsp83 (Heat shock protein 83): Hsp83<08445> PMID:20062045
- hzg (herzog): hzg<N169> PMID:31491385; hzg<C91> PMID:31491385
- Ilp1 (Insulin-like peptide 1): Ilp1<unspecified> PMID:27197757
- kipf (kipferl): kipf<Δ1> PMID:36193674
- Lasp (lasp): Lasp<1> PMID:18655828
- lig (lingerer): lig<P1> PMID:12524348
- Lrrk (Leucine-rich repeat kinase): Lrrk<unspecified> PMID:18701920
- mei-P26 (meiotic P26): mei-P26<1>
- Met (Methoprene-tolerant): Met<27> PMID:12770209
- ml (minute-like): ml<1>
- ms(2)2 (male sterile (2) 2): ms(2)2<1>
- mus102 (mutagen-sensitive 102): mus102<A2> PMID:189178; mus102<A7> PMID:189178; mus102<A3> PMID:189178; 4 more
- mwi (misheld wings): mwi<1>
- nclb (no child left behind): nclb<EY10712> PMID:21752937
- neb (nebbish): neb<k06334> (recessive) PMID:9152020
- nrs (narrow scoop): nrs<1>
- Nsun2 (NOP2-Sun domain family, member 2): Nsun2<ex1> PMID:22541559
- nw (narrow): nw<B> (dominant)
- obl (oblique wings): obl<1>
- okr (okra): okr<782> PMID:15467361; okr<AO> PMID:9732269
- ord (orientation disruptor): ord<9> PMID:9258677; ord<5> PMID:9258677; ord<10> PMID:9258677; 1 more
- otu (ovarian tumor): otu<20> PMID:8436275
- p53 (p53): p53<A2.3> PMID:35023826; p53<5A-1-4> PMID:35023826
- Pal1 (Peptidyl-alpha-hydroxyglycine-alpha-amidating lyase 1): Pal1<2>
- Panx (Panoramix): Panx<g1> PMID:26494711
- pe (petit): pe<1>
- Pex10 (Peroxin 10): Pex10<7> PMID:19933170; Pex10<10> PMID:19933170
- Rab11 (Rab11): Rab11<93Bi> PMID:27053665
- retn (retained): retn<z2-428> PMID:15576402
- RpS3 (Ribosomal protein S3): RpS3<Plac92> PMID:9539436; RpS3<prv11> PMID:9539436
- rt (rotated abdomen): rt<P> PMID:2830671
- SCCRO3 (Squamous cell carcinoma-related oncogene 3): SCCRO3<J155> PMID:26792857
- Scotched-eye (Scotched eye): Scotched-eye<2> (dominant)
- Sdc (Syndecan): Sdc<BG02774> PMID:20585652
- sn (singed): sn<eP1> PMID:10430589
- Snoo (Sno oncogene): Snoo<GS-C517T> PMID:17289352
- Sod1 (Superoxide dismutase 1): Sod1<n1> PMID:9809435
- srb (smaller body): srb<1>
- Su(var) (Suppressor of variegation): Su(var)<1>
- sub (subito): sub<Dub> (recessive) PMID:11973304; sub<1794> (recessive) PMID:11973304
- TBPH (TAR DNA-binding protein-43 homolog): TBPH<KO.hTARDBP.M337V.DsR+> PMID:28686708; TBPH<KO.hTARDBP.G294A.DsR+> PMID:28686708
- Tdrd3 (Tudor domain containing 3): Tdrd3<KO1> PMID:40184251
- thb (thin bristle): thb<1>
- thv (thick vein): thv<1>
- Top3beta (Topoisomerase 3beta): Top3β<26> PMID:40184251
- tu(2)91k (tu(2)91k): tu(2)91k<C-104>
- vih (vihar): vih<ΔN-4> PMID:34186008; vih<ΔN-9> PMID:34186008
- wg (wingless): wg<Gla-1>
- wtw (water wings): wtw<clf>
- ww (wider wing): ww<1>
